GO term: phenylserine aldolase activity
Species: Homo sapiens
Database: Gene Ontology annotations
Description: Catalysis of the reaction: L-threo-3-phenylserine = benzaldehyde + glycine.
Identifier: GO:0050179
Parent terms: is a aldehyde-lyase activity
Aspect: molecular function
Evidence codes: IEA electronic annotation; ISS sequence or structural similarity

Genes annotated directly (1):
- SHMT1 (serine hydroxymethyltransferase 1): enables, ISS; IEA
